Organism: Homo sapiens
Source: DSigDB
Evidence: PubChem bioassay activity

Targets (18):
- CFTR (CF transmembrane conductance regulator)
- CHRM1 (cholinergic receptor muscarinic 1)
- CHRM4 (cholinergic receptor muscarinic 4)
- CHRM5 (cholinergic receptor muscarinic 5)
- DRD1 (dopamine receptor D1)
- DRD2 (dopamine receptor D2)
- GAA (alpha glucosidase): Potency 5.6234 uM
- GFER (growth factor, augmenter of liver regeneration): AC50_uM 0.369 uM
- HTR1A (5-hydroxytryptamine receptor 1A)
- HTR1B (5-hydroxytryptamine receptor 1B)
- HTR1D (5-hydroxytryptamine receptor 1D)
- HTR1E (5-hydroxytryptamine receptor 1E)
- HTR1F (5-hydroxytryptamine receptor 1F)
- HTR2A (5-hydroxytryptamine receptor 2A)
- HTR2C (5-hydroxytryptamine receptor 2C)
- HTR6 (5-hydroxytryptamine receptor 6)
- HTR7 (5-hydroxytryptamine receptor 7)
- RGS4 (regulator of G protein signaling 4)

Compound: olanzapine
